Glycogen Storage Disease Type 1A (GSD1A) or Von Gierke Disease
Mus musculus, SMPDB, Enrichment Map gene sets

Identifier: SMP0120488
Note: members projected from human orthologs

Genes (18):
Aldob, Bpgm, Cad, Eno1b, Fbp2, G6pc3, Galm, Gapdhs, Gpi1, Hk1, Mdh2, Mpc1, Pank4, Pck2, Pgam1, Slc25a18, Slc2a13, Tpi1
